# Proteoglycans

Organism: Homo sapiens
Source: Matrisome Project master list (Naba et al. 2012, PMID:22159717)

Members (35):
ACAN, ASPN, BCAN, BGN, CHAD, CHADL, DCN, EPYC, ESM1, FMOD, HAPLN1, HAPLN2, HAPLN3, HAPLN4, HSPG2, IMPG1, IMPG2, KERA, LUM, NCAN, NYX, OGN, OMD, OPTC, PODN,
PODNL1, PRELP, PRG2, PRG3, PRG4, SPOCK1, SPOCK2, SPOCK3, SRGN, VCAN

Parent terms: is a Core matrisome
